G protein-coupled ATP receptor activity
Xenopus laevis, Gene Ontology annotations

Combining with ATP and transmitting the signal across the membrane by activating an associated G-protein; promotes the exchange of GDP for GTP on the alpha subunit of a heterotrimeric G-protein complex.

Identifier: GO:0045031
Parent terms: is a G protein-coupled purinergic nucleotide receptor activity
Aspect: molecular function
Evidence codes: IDA direct assay; IEA electronic annotation

Genes annotated directly (2):
- p2ry11.L (purinergic receptor P2Y, G-protein coupled, 11 L homeolog): enables, IDA PMID:17977530; IEA
- p2ry11.S (purinergic receptor P2Y, G-protein coupled, 11 S homeolog): enables, IEA
